Compounds and their targets, DrugCentral
Organism: Human herpesvirus 1 (strain SC16)

brivudine: Thymidine kinase (TK; pIC50 6.52; kinase)
